# CCT3

Organism: Saccharomyces cerevisiae
Source: Enrichr library PPI Hub Proteins
Set type: proteins that physically interact with the named protein or belong to its complex
Resource: http://amp.pharm.mssm.edu/X2K

Genes (201):
AAP1, ABPD, ACTB, ADE1, AICDA, ALY2, AMA1, APL3, ASI3, ATG11, ATG16L1, CAF4, CCL1, CCT1, CCT2, CCT3, CCT4, CCT5, CCT6A, CCT7, CDC20, CDC4, CDC55, CDC73, CDH1,
CDK9, CEX1, CHS3, CIN8, CSE2, CSR1, CSR2, CTM1, CTTNBP2, CUL3, CYS4, DCP2, DED1, DGR2, DIA2, DPH1, DST1, EAF1, ECM29, EFT1, EIF2B2, ENO1, ENO2, FANCA, FES1,
GABARAPL1, GABARAPL2, GCD7, GID7, GLN3, GSY1, HAL1, HCA4, HNRNPA0, HNRPA0, HOS2, HSP82, HSPA8, HTA2, IGBP1, IKI3, IMH1, ISD11, IZH3, KAE1, KAT2A, LCP5, LSM1, LTE1, MAP1LC3B,
MAP3K1, MAP3K3, MAPK13, MAPK6, MCM2, MED29, MED7, MES1, MOBKL3, MOH1, MPP10, MRF1, MRK1, MRPS5, MTR4, MVD1, MYC, MYO1, NFKB2, NIP100, NTE1, OCT1, PAFAH1B2, PCL7, PDCD5,
PDCL3, PDR18, PEX7, PFK26, PGK1, PHM7, PKC1, PLP2, PPH3, PPP2CA, PPP2CB, PPP2R2C, PPP4C, PRP22, PRP45, PRP8, PRT1, PTK1, PWP1, PYC2, RAD24, RAF1, RDS2, RFWD2, RGC1,
RIM15, RIM8, RMD8, RPC17, RPL1A, RPL6B, RPN1, RPN2, RPS7A, RPT2, RRP4, RRP5, RTF1, RTN2, RTS2, RUP1, SAM1, SAM2, SCJ1, SEN1, SER2, SET6, SFI1, SGV1, SHP1,
SIS1, SIT4, SIW14, SKG3, SLC2A4, SLF1, SMB1, SOF1, SRP40, SRP68, SSA1, SSB1, SSB2, SSE1, SSSCA1, STE20, STE4, STK24, STRN, STRN3, STRN4, TAF11, TAF14, TAF5, TAO3,
TBK1, TCP1, TDH3, TEF1, TFC1, THG1, THO1, TOR1, TPI1, TRAF3IP3, TSC11, UBP12, UBP2, UBP6, UTP7, UTR2, VHL, VMA2, VPS72, WDR77, WTM1, XRCC6, YIP3, YKU80, YWHAB,
YWHAZ
